Transcription factor: NHLH1 (nescient helix-loop-helix 1)
Species: Homo sapiens
Database: ChEA3 tissue library, lung
Content: genes co-expressed with the factor in samples of this tissue

Co-expressed genes (300):
FNDC5, RCOR2, DEFA6, NCAM1, SCRT2, IGKV2OR2-10, TNNI1, XKR7, KLHDC8A, BTBD17, KCNJ4, OR14A16, MYT1, KCNA2, NEUROD6, KCNH2, TMEM151B, OLIG1, AC152010.1, SOBP, SYNDIG1, CRMP1, HPCA, CPLX3, RP11-635O16.1,
SRPK3, CDK5R2, PGBD4P5, KCNC1, CRHR1, GRM2, NCAN, COL11A2, SEPTIN3, RHBDL3, PDZD4, LZTS1, CAMKV, AC245015.1, CBFA2T2, RGS8, DRD2, TMPRSS5, GPC2, HOXC4, SLC8A2, MTCO2P12, PDSS2, DPYSL5, TMEM121B,
RP1-302G2.5, PRAME, ATG5, NYAP1, NTN3, L1CAM, ACTL6B, SCGB1D2, CCDC92B, RASD2, COL9A3, HEPACAM2, SLIT1, GJC3, AZGP1P1, PIMREG, PDE2A, ATP2B2, NKX2-4, HES6, MYBPC2, HMX2, CTNNA2, FEZF1, AASDHPPT,
SCRT1, IGLV11-55, ATP1A3, DLGAP3, PPP1R17, NOXO1, INSM1, CNTN2, BRSK2, OGDHL, RBFOX1, SH2D6, CELF3, FAM222A, STMN3, SCG3, CCDC188, CAMKK1, IGSF21, MCF2L, RAB39A, POU2AF2, HMGB3P13, SSTR3, IGHVII-78-1,
SH3GL2, HS6ST3, CACNA1B, PSD2, TLCD3B, SYP, SEMA6C, MAPK8IP1, ANO7, DSCAML1, RIMS4, EPHA8, KIF1A, MAPK8IP2, UNC13A, RUNDC3A, RIMS3, EFNA3, BRSK1, IGHVII-62-1, FBLL1, SCAMP5, SPSB4, NKAIN1, EYA2,
KIF19, LRRC56, HMX3, IGHVII-53-1, FITM1, PPM1E, ARNT2, PDIA2, JPH4, ARHGAP20, PCDH8, LRRC14B, RP4-604G5.3, MAGEA9B, KCNQ2, SNAP91, HOXC9, NXPH4, USP41P, SULT4A1, LINGO1, RPL5P19, KIF5C, TSPOAP1, MEX3A,
CDH22, CBLN1, MYOD1, DCX, SATL1, CABP7, CNIH2, MTRES1, CHST8, LMAN1L, CRABP1, KIF5A, PSD, VWA5B2, NPPA, ATP2B3, STX16-NPEPL1, B4GALNT4, MARCKSL1, FOXO6, TMEFF1, RTL5, KMT5C, TFDP1, CCDC177,
DGKZ, DLL3, TMEM198, QRSL1, CRACD, RSPO4, OLIG2, AZGP1, CNPY1, SOD1P3, NGB, MSANTD4, EMILIN3, MPP2, MIR9-1HG, CHRNB2, CHODL, MTCL3, GAL3ST3, CELSR3, USP28, PODXL2, SOWAHA, NRTN, ADORA1,
INA, NKAPD1, LMO1, SMIM18, KNOP1P5, GDAP1L1, CNR1, UNC5A, TSHZ1, ADAM22, ANKRD13B, CBFA2T3, BSN, GNB3, NAALADL1, GPRIN1, SLC67A1, CEACAMP5, ADGRB2, SV2B, TIGD3, STMN4, HDAC2, LACTBL1, SPTBN4,
DUSP26, ABCC8, CELSR2, RIMBP2, SRCIN1, TMCC2, LHFPL4, SNTB1, ZDHHC22, DLG4, NRXN2, WSCD1, DLAT, HOXC6, CRHR2, RBP1, GOLGA7B, RIPPLY2, RTN3, HOXA10, CPLX1, ZFTA, NHLH2, CITED1, ARHGEF19,
PCBP4, SNAP25, RP11-834C11.12, SYT7, ELAVL2, BCL7A, IL17RB, HTR3E, DBH, TUBB2B, POU4F1, CNP, RTN4R, APBA2, ACKR3, FAR2P4, HRH3, CHAT, PCP4, CCDC14, MADD, FOXN4, CYP4F27P, KCNH8, SAP25,
RP4-669L17.8, CENPV, MAST2, AVPR2, BEX1, SRL, SS18L1, CARMIL3, FBXL16, NEUROD4, BMP7, CDK5R1, GNAO1, KCNH3, PREX1, GNG13, TRIM9, PAQR4, GPR142, MEGF11, TMEM63C, ASPNAT, ADGRL1, SUGP2, SHD
